myeloid leukemia
Rattus norvegicus, Rat Genome Database disease ontology annotations

A leukemia that is located in myeloid tissue.

Identifier: DOID:8692
Synonyms: Granulocytic Leukemia; granulocytic leukemias; leukaemia myelogenous; Myelocytic Leukemia; Myelocytic Leukemias; Myelogenous Leukemia
Parent terms: is a leukemia
Child terms with annotated genes: juvenile myelomonocytic leukemia (21); atypical chronic myeloid leukemia, BCR-ABL1 negative (4); chronic myelomonocytic leukemia (9); monocytic leukemia (3); chronic myeloid leukemia (86); myeloid sarcoma (3); acute myeloid leukemia (4828)
Further genes annotated only to more specific terms: 4829
Evidence codes: ISO sequence orthology

Genes annotated directly (45):
- Gskip (GSK3B interacting protein): ISO from CTD PMID:26280900
- Vegfa (vascular endothelial growth factor A): ISO from CTD PMID:21535412
- Smarcd2 (SWI/SNF related BAF chromatin remodeling complex subunit D2): ISO from CTD PMID:28369036
- Pramex1 (PRAME like, X-linked 1): severity, ISO PMID:16103086
- Gfi1 (growth factor independent 1 transcriptional repressor): ISO PMID:21732494
- Mpl (MPL proto-oncogene, thrombopoietin receptor): ISO PMID:10621836
- Snca (synuclein alpha): ISO PMID:21264917
- Stag2 (STAG2 cohesin complex component): ISO from CTD PMID:23955599
- Gstp1 (glutathione S-transferase pi 1): susceptibility, ISO PMID:20843134
- Mecom (MDS1 and EVI1 complex locus): ISO from CTD PMID:23770046
- Flt3 (Fms related receptor tyrosine kinase 3): ISO PMID:17936561
- Hdac2 (histone deacetylase 2): ISO from CTD PMID:21535412
- Pecam1 (platelet and endothelial cell adhesion molecule 1): ISO PMID:23772643
- Gata1 (GATA binding protein 1): ISO PMID:23719302
- Top2b (DNA topoisomerase II beta): ISO from CTD PMID:16932348
- Atg2b (autophagy related 2B): ISO from CTD PMID:26280900
- Smc3 (structural maintenance of chromosomes 3): ISO from CTD PMID:23955599
- Kmt2e (lysine methyltransferase 2E): ISO from CTD PMID:18854576
- Spi1 (Spi-1 proto-oncogene): ISO from CTD PMID:17361223
- Ifng (interferon gamma): treatment, ISO PMID:20959405
- Igfbp3 (insulin-like growth factor binding protein 3): ISO PMID:23716272
- Cdo1 (cysteine dioxygenase type 1): ISO from CTD PMID:40369079
- Ugt1a1 (UDP glucuronosyltransferase family 1 member A1): treatment, ISO PMID:23609856
- Rad21 (RAD21 cohesin complex component): ISO from CTD PMID:23955599
- Csf3 (colony stimulating factor 3): disease progression, ISO PMID:7510191
- Esr2 (estrogen receptor 2): ISO PMID:12740446
- Mn1 (MN1 proto-oncogene, transcriptional regulator): ISO PMID:7731705
- Setbp1 (SET binding protein 1): ISO from CTD PMID:23832012
- Nsd3 (nuclear receptor binding SET domain protein 3): ISO PMID:11986249
- Pdgfra (platelet derived growth factor receptor alpha): ISO PMID:24486648
- Dhfr (dihydrofolate reductase): ISO PMID:12649191
- Gstt1 (glutathione S-transferase theta 1): disease progression, ISO PMID:18760837 | susceptibility, ISO PMID:21254556
- Erg (ETS transcription factor ERG): ISO PMID:23719302
- Prdx2 (peroxiredoxin 2): ISO from CTD PMID:16932348
- Srsf1 (serine and arginine rich splicing factor 1): ISO PMID:23228155
- Camlg (calcium modulating ligand): ISO PMID:12031912
- Ago2 (argonaute RISC catalytic component 2): ISO from CTD PMID:21535412
- Gstm1 (glutathione S-transferase mu 1): disease progression, ISO PMID:11906705; ISO PMID:16313269
- Fgfr1 (Fibroblast growth factor receptor 1): ISO PMID:19506298
- Bcr (BCR activator of RhoGEF and GTPase): ISO from OMIA PMID:21143615
- Cbx7 (chromobox 7): treatment, ISO PMID:26343356
- Gata2 (GATA binding protein 2): disease progression, ISO PMID:19304323
- Kmt2a (lysine methyltransferase 2A): ISO from CTD PMID:17463288
- Smc1a (structural maintenance of chromosomes 1A): ISO from CTD PMID:23955599
- Nqo1 (NAD(P)H quinone dehydrogenase 1): ISO from CTD PMID:11882782

Shown not to apply (1):
- Gstt1 : no association, ISO PMID:16313269
